# misfolded or incompletely synthesized protein catabolic process (GO:0006515)

Organism: Saccharomyces cerevisiae
Source: YeastEnrichr library GO Biological Process 2018
Set type: genes annotated to a Gene Ontology biological process

Genes (28):
- GIM3 (tubulin-binding prefolding complex subunit GIM3)
- MGR1 (Mgr1p)
- MDJ1 (Mdj1p)
- VMS1 (Vms1p)
- AFG1 (Afg1p)
- SAN1 (ubiquitin-protein ligase SAN1)
- PMT6 (dolichyl-phosphate-mannose-protein mannosyltransferase PMT6)
- KRE5 (Kre5p)
- UBC4 (E2 ubiquitin-conjugating protein UBC4)
- PNG1 (peptide-N4-(N-acetyl-beta-glucosaminyl)asparagine amidase)
- FES1 (Hsp70 nucleotide exchange factor FES1)
- SIS1 (type II HSP40 co-chaperone SIS1)
- MGR3 (Mgr3p)
- MCA1 (Ca(2+)-dependent cysteine protease MCA1)
- PMT1 (dolichyl-phosphate-mannose-protein mannosyltransferase PMT1)
- PIM1 (ATP-dependent Lon protease PIM1)
- NPL4 (nuclear protein localization protein 4)
- OMA1 (metalloendopeptidase)
- UBR2 (putative ubiquitin-protein ligase UBR2)
- UBR1 (E3 ubiquitin-protein ligase UBR1)
- RAD6 (E2 ubiquitin-conjugating protein RAD6)
- UFD1 (polyubiquitin-binding protein UFD1)
- CDC48 (AAA family ATPase CDC48)
- STS1 (Sts1p)
- SSA3 (Hsp70 family ATPase SSA3)
- YME1 (i-AAA protease YME1)
- PMT2 (dolichyl-phosphate-mannose-protein mannosyltransferase PMT2)
- PMT3 (dolichyl-phosphate-mannose-protein mannosyltransferase PMT3)
